# L-malate dehydrogenase (NADP+) activity

Organism: Homo sapiens
Source: Gene Ontology annotations
Aspect: molecular function
Evidence codes: IEA electronic annotation

Catalysis of the reaction: (S)-malate + NADP+ = oxaloacetate + NADPH + H+.

Genes annotated directly (1):
- MDH2 (malate dehydrogenase 2): enables, IEA

Identifier: GO:0046554
Parent terms: is a malate dehydrogenase activity; is a oxidoreductase activity, acting on the CH-OH group of donors, NAD or NADP as acceptor
